GO term: photoreceptor cell outer segment organization
Species: Gallus gallus
Database: Gene Ontology annotations
Description: A process that is carried out at the cellular level and results in the assembly, arrangement of constituent parts, or disassembly of the outer segment of a photoreceptor cell, a sensory cell that reacts to the presence of light. The outer segment of the photoreceptor cell contains the light-absorbing materials.
Identifier: GO:0035845
Synonyms: photoreceptor cell outer segment organisation; photoreceptor outer segment organization
Parent terms: is a cellular component organization; part of photoreceptor cell development
Aspect: biological process
Evidence codes: IBA biological aspect of ancestor; IEA electronic annotation

Genes annotated directly (3):
- PCARE (photoreceptor cilium actin regulator): involved in, IBA
- CDHR1 (cadherin related family member 1): involved in, IEA
- A0A8V0YC42: involved in, IBA
